Organism: Homo sapiens
Source: Enrichr library Rummagene signatures
Set type: gene sets mined from supplementary tables of open-access papers
Resource: https://rummagene.com/

Labelled up (54):
DUSP10, IFITM3, ENC1, MYF5, GRIA4, FOXD3, CDC42EP5, MAP3K8, RNF217, MAP2, SLC16A7, ENPP1, PALM2AKAP2, GAD1, FAM114A1, WIPI1, CARD19, FAM43A, KDELR3, STXBP6, EMP1, FAM162A, SLITRK1, RASSF5, OGDHL,
IFITM1, PLXDC1, TNFRSF11B, PIPOX, ANGPT2, S1PR5, CHGA, POU2F3, SYTL5, ICAM4, IER3, PID1, OXR1, TFPI, SEZ6, PTN, GGCT, GRIA2, SSTR2, CREB5, NQO1, F2RL1, ATP8B3, ADCYAP1, PROX1,
CDH9, RASL12, GAP43, NLN

Set: PMC3958134-tx400402j Si 004.xlsx-PS up-Unnamed 6
Study: PMC3958134
